Organism: Homo sapiens
Source: Enrichr library ARCHS4 Kinases Coexp
Set type: genes whose expression correlates most with the named gene across public RNA-seq samples
Resource: http://amp.pharm.mssm.edu/archs4

Genes (299):
AC002075.4, AC002985.3, AC079250.1, ACTBP2, AKNA, ALOX5AP, AP000281.1, AP000936.1, APOBEC3C, APOBEC3G, APOBEC3H, ARHGAP25, ARHGAP30, ARHGAP45, ARHGAP9, ARHGDIB, ARHGEF1, ARL6IP5, ARPC2, ATP5MGP3, B2M, BIN2P1, BTG1, BTN3A3, C16orf54,
C1orf56, CARD11, CCL3, CCL5, CCM2, CCND3, CD2, CD247, CD27, CD28, CD3D, CD3E, CD3G, CD48, CD5, CD52, CD53, CD6, CD7, CD8A, CD8B, CD8B2, CD96, CDC42SE1, CDK2AP2,
CEACAM21, CKLF, CLEC2D, CORO1A, CST7, CTB-79E8.3, CTC-512J14.7, CTD-2290P7.1, CTLA4, CTSW, CXCR3, CXCR6, CYTH1, CYTIP, DAZAP2, DAZAP2P1, DEF6, DENND1C, DENND2D, DOK2, EEF1A1P22, EIF4A1P2, ETS1, EVL, FASLG,
FAUP1, FGD3, FTH1P23, FTH1P3, FYB1, GBP2, GIMAP1, GIMAP1-GIMAP5, GIMAP4, GIMAP5, GIMAP6, GIMAP7, GMFG, GNLY, GPR171, GPR174, GPSM3, GZMA, GZMB, GZMH, GZMK, GZMM, H3-5, HAVCR2, HCG4P3,
HCLS1, HCST, HLA-E, HMGB1P1, HMGN2P21, HMGN2P23, HMGN2P27, HNRNPKP1, HNRNPKP2, ICOS, ID2, IKZF1, IKZF3, IL16, IL27RA, IL2RA, IL2RG, IL32, ITGAL, ITK, JAK3, JAML, KLRC2, KLRC3, KLRC4-KLRK1,
KLRK1, LAG3, LAT, LCP1, LCP2, LEF1, LIMD2, LIME1, LINC02694, LPXN, LSP1, LTB, MCUB, MEI1, MFNG, MTCO1P2, MYL12A, MYL6P5, NCR3, NDUFB8P2, NKG7, NOSIP, OSTF1, P2RY10, P2RY8,
PEDS1-UBE2V1, PFN1, PFN1P1, PIGY, PIK3CD, PIK3IP1, PIM2, PLAAT4, PPIAL4C, PPIAP21, PPP1CA, PRF1, PRKCH, PRR13, PRR13P3, PSMB10, PSMB8, PSMB9, PSTPIP1, PTPN22, PTPN6, PTPN7, PTPRC, PTPRCAP, PVRIG,
PYHIN1, RAB1C, RAC2, RANP6, RASAL3, RASSF5, RIPK3, RP1-159M24.1, RP1-72A23.3, RP11-1094M14.8, RP11-10F11.4, RP11-10G12.1, RP11-12M9.4, RP11-204C16.4, RP11-264F23.1, RP11-267J23.1, RP11-267J23.4, RP11-274E7.2, RP11-314N13.10, RP11-317N8.4, RP11-318C24.1, RP11-330L19.1, RP11-336N8.3, RP11-345J4.6, RP11-353H3.1,
RP11-355O1.7, RP11-3K16.1, RP11-471J7.1, RP11-550F7.1, RP11-564A8.4, RP11-57C13.5, RP11-646D13.1, RP11-69L16.5, RP11-75L1.2, RP11-763B22.3, RP11-777J24.1, RP3-423B22.5, RP3-452M16.1, RP4-583P15.14, RP4-612B18.1, RPL13AP25, RPL18AP15, RPL21P129, RPL21P33, RPL23AP57, RPL29P19, RPL34P27, RPL35P2, RPL36AP45, RPL38P4,
RPL7P44, RPL7P6, RPS26P15, RPS26P28, RPS26P3, RPS26P31, RPS26P34, RPS26P47, RPS27P23, S100A4, SASH3, SELPLG, SEPTIN1, SEPTIN7P7, SH2D1A, SH2D2A, SH3BGRL3, SH3KBP1, SIRPG, SIT1, SKAP1, SNX20, SP140, STAT4, STK17B,
TBC1D10C, TCF7, TIMD4, TMC6, TMC8, TMEM204, TMSB4X, TMSB4XP1, TMSB4XP2, TMSB4XP8, TRAF3IP3, TRAJ20, TRAJ30, TRAV12-2, TRAV12-3, TRAV13-2, TRAV16, TRAV17, TRAV20, TRAV23DV6, TRBC1, TRBC2, TRBJ1-1, TRBJ1-2, TRBJ1-5,
TRBJ1-6, TRBJ2-1, TRBJ2-3, TRBJ2-4, TRBJ2-6, TRBJ2-7, TRBV10-3, TRBV24-1, TRBV3-1, TRBV30, TRBV4-2, TRBV4-3, TRGC2, TRGJ1, TRGJ2, TRGJP2, TRGV2, TRGV8, TRIM21, UBASH3A, UCP2, WIPF1, YWHAZP6, ZAP70

Gene set: LCK human kinase ARCHS4 coexpression
